CHCHD4 (Homo sapiens): relations recorded in MSigDB transcription factor motif sets

CHCHD4 has its expression controlled by ESR1; ESRRA; JUN; MIF; NRF1; PPARA; SP1; TFCP2.